Organism: Mus musculus
Source: miEAA, GO Annotations mature

microRNAs (1):
- mmu-miR-21a-5p

microRNA set: regulation of reactive oxygen species metabolic process (GO:2000377)
